GO term: triglyceride binding
Species: Sus scrofa
Database: Gene Ontology annotations
Description: Binding to a triester of glycerol.
Identifier: GO:0017129
Synonyms: triacylglycerol binding
Parent terms: is a lipid binding
Aspect: molecular function
Evidence codes: IEA electronic annotation; ISS sequence or structural similarity

Genes annotated directly (2):
- FITM2 (fat storage inducing transmembrane protein 2): enables, IEA; ISS
- FITM1 (fat storage inducing transmembrane protein 1): enables, ISS; IEA
